protein activity: increased
Candida albicans SC5314, Candida Genome Database phenotype annotations

The enzymatic or other activity of a protein.

Genes whose perturbation gives this phenotype (6):
- CAP1 (DNA-binding transcription factor): null, homozygous diploid, classical genetics, amphotericin B (AMB), acetic acid (AA) and hydrogen peroxide PMID:23517286
- CFL1 (Cfl1p): null, homozygous diploid, classical genetics PMID:39529282
- DFR1 (dihydrofolate reductase): overexpression, unknown ploidy, classical genetics PMID:3031460
- FBA1 (fructose-bisphosphate aldolase): null, heterozygous diploid, classical genetics, on Spider medium at 37 deg C , GLR1 activity increased ~4.25-fold PMID:41905605
- SMF11: null, homozygous diploid, classical genetics PMID:39529282
- TPS1 (alpha,alpha-trehalose-phosphate synthase (UDP-forming) TPS1): null, homozygous diploid, classical genetics PMID:21570449
